Organism: Bos taurus
Source: Gene Ontology annotations
Aspect: molecular function
Evidence codes: EXP inferred from experiment; IBA biological aspect of ancestor; IDA direct assay; IEA electronic annotation; ISS sequence or structural similarity

Genes annotated directly (2):
- ADPRS (ADP-ribosylserine hydrolase): enables, IEA; IBA; ISS
- PARG: enables, EXP PMID:15658938; IDA PMID:9074616; IEA; IBA

GO term: poly(ADP-ribose) glycohydrolase activity
Catalysis of the hydrolysis of poly(ADP-ribose) at glycosidic (1''-2') linkage of ribose-ribose bond to produce free ADP-ribose.
Identifier: GO:0004649
Parent terms: is a hydrolase activity, hydrolyzing O-glycosyl compounds
